ERP27
Homo sapiens, miEAA, miRTarBase mature

microRNAs (4):
- hsa-miR-210-3p
- hsa-miR-574-5p
- hsa-miR-6796-3p
- hsa-miR-6867-5p
